Transcription factor: TAF1C (TATA-box binding protein associated factor, RNA polymerase I subunit C)
Species: Homo sapiens
Database: TransmiR v3, ChIP-seq

Level 1: binding at a predicted promoter (1):
hsa-mir-8089
